focal dystonia
Homo sapiens, Alliance of Genome Resources disease annotations

A dystonia that is localized to a specific part of the body.

Identifier: DOID:0050836
Synonyms: focal dystonias; focal dystonia, task-specific; FTSD; Musician's Dystonia; occupational cramp; occupational dystonia
Parent terms: is a dystonia
Child terms with annotated genes: cervical dystonia (1); dystonia 24 (1); X-linked dystonia-parkinsonism (1); blepharospasm (2)
Evidence codes: IEA electronic annotation

Associated genes (1):
- TOR1A (torsin family 1 member A): implicated via orthology, IEA based on Tor1a (Mmu)

Further genes annotated to more specific terms (5):
DRD5, HLA-DQB1, TAF1, ANO3, FBXO7
